glucokinase activity
Saccharomyces cerevisiae S288C, Gene Ontology annotations

Catalysis of the reaction: ATP + D-glucose = ADP + D-glucose-6-phosphate.

Identifier: GO:0004340
Parent terms: is a hexokinase activity
Aspect: molecular function
Evidence codes: IBA biological aspect of ancestor; IDA direct assay; IEA electronic annotation; IMP mutant phenotype; RCA reviewed computational analysis

Genes annotated directly (5):
- EMI2 (putative glucokinase): enables, IEA; IBA
- GLK1 (glucokinase): enables, IMP PMID:6341351; IDA PMID:8501032; IEA; IBA; 1 more
- HXK1 (hexokinase 1): enables, IBA; IEA; RCA (part of glucose 6-phosphate metabolic process; occurs in cytosol; has input ATP(4-); has input D-glucopyranose; has output hydron)
- HXK2 (hexokinase 2): enables, IBA; IEA; RCA (part of glucose 6-phosphate metabolic process; occurs in cytosol; has input ATP(4-); has input D-glucopyranose; has output hydron)
- NGK1 (hexokinase): enables, IBA
